Gene set: CEREBROSPINAL FLUID T-TAU LEVELS
Species: Homo sapiens
Database: Enrichr library GWAS Catalog 2025
Set type: genes mapped to variants associated with a trait
Resource: https://www.ebi.ac.uk/gwas

Genes (21):
- AHNAK2 (AHNAK nucleoprotein 2)
- APOC1 (apolipoprotein C1)
- APOC2 (apolipoprotein C2)
- APOC4 (apolipoprotein C4)
- APOE (apolipoprotein E)
- B3GALT2 (beta-1,3-galactosyltransferase 2)
- BCAM (basal cell adhesion molecule (Lutheran blood group))
- CDCA4 (cell division cycle associated 4)
- CEP170B (centrosomal protein 170B)
- CLBA1 (clathrin binding box of aftiphilin containing 1)
- CLPTM1 (CLPTM1 regulator of GABA type A receptor forward trafficking)
- CNTNAP5 (contactin associated protein family member 5)
- CSF3R (colony stimulating factor 3 receptor)
- CXCL14 (C-X-C motif chemokine ligand 14)
- MRPS15 (mitochondrial ribosomal protein S15)
- NECTIN2 (nectin cell adhesion molecule 2)
- OSCP1 (organic solute carrier partner 1)
- PLD4 (phospholipase D family member 4)
- RELB (RELB proto-oncogene, NF-kB subunit)
- SLC25A48 (solute carrier family 25 member 48)
- TOMM40 (translocase of outer mitochondrial membrane 40)
